# Highly expressed in Endothelial cell internal thoracic

Organism: Homo sapiens
Source: miEAA, Cellular miRNAome Highly expressed mature

microRNAs (13):
- hsa-miR-22-3p
- hsa-miR-222-3p
- hsa-miR-100-5p
- hsa-miR-92a-3p
- hsa-miR-10b-5p
- hsa-let-7a-5p
- hsa-miR-21-5p
- hsa-miR-99b-5p
- hsa-let-7f-5p
- hsa-miR-10a-5p
- hsa-miR-30a-5p
- hsa-miR-27a-3p
- hsa-miR-126-5p
